Organism: Macaca mulatta
Source: Gene Ontology annotations
Aspect: biological process
Evidence codes: IBA biological aspect of ancestor; IEA electronic annotation; ISS sequence or structural similarity

Genes annotated directly (4):
- CCL2 (C-C motif chemokine ligand 2): involved in, ISS
- CCR2 (C-C motif chemokine receptor 2): involved in, ISS
- MME (membrane metalloendopeptidase): involved in, IEA; ISS
- OPRM1 (opioid receptor mu 1): involved in, IBA; IEA; ISS

Genes annotated directly: involved in, IEA (10):
- PRDM12 (PR/SET domain 12)
- NLGN2 (neuroligin 2)
- GRM1 (glutamate metabotropic receptor 1)
- MAPK3 (mitogen-activated protein kinase 3)
- TRPA1 (transient receptor potential cation channel subfamily A member 1)
- PTGES (prostaglandin E synthase)
- KCND2 (potassium voltage-gated channel subfamily D member 2)
- RETREG1 (reticulophagy regulator 1)
- NIPSNAP1 (nipsnap homolog 1)
- SLC45A4 (solute carrier family 45 member 4)

Genes annotated directly: involved in, IBA (10):
- ARRB2 (arrestin beta 2)
- PDYN (prodynorphin)
- PENK (proenkephalin)
- SCN10A (sodium voltage-gated channel alpha subunit 10)
- SCN1A (sodium voltage-gated channel alpha subunit 1)
- SCN2A (sodium voltage-gated channel alpha subunit 2)
- SCN3A (sodium voltage-gated channel alpha subunit 3)
- SCN4A (sodium voltage-gated channel alpha subunit 4)
- SCN5A (sodium voltage-gated channel alpha subunit 5)
- SCN8A (sodium voltage-gated channel alpha subunit 8)

Genes annotated directly: involved in, IBA; IEA (5):
SCN11A, OPRL1, SCN9A, PNOC, OPRK1

Further genes annotated to more specific terms (6):
- ANO1 (anoctamin 1)
- EPHB1 (EPH receptor B1)
- KCNA1 (potassium voltage-gated channel subfamily A member 1)
- MMP24 (matrix metallopeptidase 24)
- SCRN3 (secernin 3)
- TRPV1 (transient receptor potential cation channel subfamily V member 1)

GO term: sensory perception of pain
The series of events required for an organism to receive a painful stimulus, convert it to a molecular signal, and recognize and characterize the signal. A painful stimulus is any physical or chemical event that has the potential to cause tissue damage (actual or perceived) and activates the nociceptive system.
Identifier: GO:0019233
Parent terms: is a sensory perception
Child terms with annotated genes: detection of temperature stimulus involved in sensory perception of pain (8); detection of mechanical stimulus involved in sensory perception of pain (3); detection of chemical stimulus involved in sensory perception of pain (1)
